Organism: Aspergillus nidulans FGSC A4
Source: Gene Ontology annotations
Aspect: biological process
Evidence codes: IEA electronic annotation

Genes annotated directly (3):
- ANIA_07139 (dienelactone hydrolase): involved in, IEA
- ANIA_05376 (uncharacterized protein): involved in, IEA
- ANIA_07470 (dienelactone hydrolase): involved in, IEA

Further genes annotated to more specific terms (10):
afoC, afoD, afoF, afoG, ANIA_02035, ANIA_03273, ANIA_06791, ANIA_11191, orsA, orsB

GO term: polyketide metabolic process
The chemical reactions and pathways involving polyketides, any of a diverse group of natural products synthesized via linear poly-beta-ketones, which are themselves formed by repetitive head-to-tail addition of acetyl (or substituted acetyl) units indirectly derived from acetate (or a substituted acetate) by a mechanism similar to that for fatty acid biosynthesis but without the intermediate reductive steps.
Identifier: GO:0030638
Synonyms: polyketide metabolism
Parent terms: is a secondary metabolic process
Child terms with annotated genes: polyketide biosynthetic process (10)
